HECA
Homo sapiens, miEAA, miRTarBase mature

microRNAs (13):
- hsa-miR-106b-5p
- hsa-miR-1302
- hsa-miR-17-5p
- hsa-miR-20a-5p
- hsa-miR-20b-5p
- hsa-miR-26b-5p
- hsa-miR-4298
- hsa-miR-4505
- hsa-miR-485-5p
- hsa-miR-519d-3p
- hsa-miR-5787
- hsa-miR-6884-5p
- hsa-miR-93-5p
